Gene set: bisindolylmaleimide IX CTD 00002617
Species: Homo sapiens
Database: Enrichr library DSigDB
Set type: genes related to a drug: targets, kinase assay hits, perturbation signatures and literature links
Resource: http://tanlab.ucdenver.edu/DSigDB/DSigDBv1.0/

Genes (27):
ABCA1, ACTA2, CASP3, CASP8, CD38, CREB1, CXCL8, DPP3, EHMT2, GDF15, HMOX1, IL11, IL1B, MAPK1, MAPK3, MAPT, NQO1, POLI, PTGS2, SCARB1, SIRT2, SMAD3, SQSTM1, STK33, TDP1,
TGFB1, TNFSF10
